# HEC6

Organism: Homo sapiens
Source: Harmonizome dataset DepMap CRISPR Gene Dependency
Set type: cell line
Association: gene-cell line associations by sensitivity of cell line to gene knockdown
Measurement: relative cell proliferation

cell line derived from endometrium (Cancer Cell Line Encyclopedia)

Genes (472):
SLC38A9 F2RL2 CCR6 OR5B21 ETV3 DNAJB8 LHFPL2 KRT84 LMAN2 C2orf69 ITIH4 CCDC180 HDC ITLN2 NCAN ST3GAL6 KLF8 CHDH TMPRSS7 OR5B2 INPP4A ETFDH ZNF648 RABEP1 IYD
IQCF1 LRRC52 DUOXA2 PTH2R DGAT2L6 GFAP AAK1 CEP126 SLC4A9 PYDC1 RPH3A MSANTD3 ADGRG7 CNKSR3 ZBTB7C NODAL CBY3 DBI PRDM5 VWA3B WRN FOXB1 ALX4 PROB1 ABHD12B
FKBP10 NOS1AP ADAMTS14 HOXA6 SH3TC2 POU6F1 SAMD8 AMER3 FUCA2 CFAP100 TAS2R1 ETFBKMT GFRA3 SLC38A4 FCRL3 ODF2 CRYBA1 NECTIN4 NTRK2 C18orf32 KRT71 PSMD10 TRPV3 PRPH2 CABLES1
ATP6V0A4 S100A1 CWF19L1 LCE3C NKX2-8 ODF4 PKD2L2 PHF2 FIBIN C17orf67 BHMT2 GMIP CD5L ARL9 ABLIM3 CCAR2 RNF138 ARID1B UCP1 HYDIN TMEM119 ESRP2 TMT1A PHOSPHO1 RCAN1
CD1D FIG4 SLC39A13 GAS2L2 LCT RAB29 ADRA1A C3orf18 SLC40A1 WDR53 LCE3B CSF1R MGAT5 IFNA21 KCNA10 HDGF UGGT1 PROKR1 RND2 SESN2 PLA2G12B TFAP2E ATOH7 FBXO40 FKBP8
TMEM69 SLC24A1 BAG2 TSSK6 PARM1 ARID3B TLDC2 MS4A8 ANP32B GPR17 LRMDA LARP4 CFAP92 TPM2 SH3RF2 STARD3 ZBTB39 SLC25A20 MAP1A GLRA1 SPMAP2L MAPK1IP1L RXFP4 DNAI3 SELP
CD5 TIGD6 LSM1 ZNF691 PCDHA13 MAPT FSIP2 KRT10 IFI27 MRGPRE TLE1 SORBS3 HAPLN4 MARCO METTL25B FBXO9 TMEM216 ZCCHC17 FTMT SAMD13 CPNE7 GZMH HOXC11 PYGO2 GANC
POPDC3 NPAS4 TMEM82 TRPM1 SMIM15 ARHGAP9 SPATA9 C15orf40 CGN PCNP TCIRG1 SYPL2 SAXO4 TMEM127 APOL1 KCTD21 SHLD1 ZNF396 DLG3 KIF12 ZNF322 IMPG2 ABCA4 RFXANK LMF1
GPR150 IHO1 SLC16A9 MAP4K2 IFT140 SV2A ZDHHC4 VEGFB AGAP2 ZNF232 AP3M1 RSPH6A DUOXA1 SPG7 KCNN1 PDLIM4 HBS1L TMEM132E CRYZ KRT23 DNAH12 ATF5 IL17RE GJD2 FAM168B
YOD1 SPATA13 CCDC184 TNFSF4 LAX1 KBTBD12 SEBOX OR52B2 TMEM177 MAGEE2 ZNF169 SEMA5B EGLN2 STAT2 SLC26A8 SMPDL3B ST3GAL3 KCNJ3 SNX22 KANK4 IPO8 SLC22A16 MMAB AMBN AMPD1
HELT TRAF4 RAB3C STAP1 TLCD1 CRELD2 CACNA1B DCLK3 KLHDC8A FAM222B CHRNB1 ARHGEF40 ARL4D PLEKHB2 PHYH ASB6 IL17F HCN1 IFT22 NKAIN2 ASTL RGL1 MARVELD2 ZNF200 GPR179
MACROD1 KRT6A ADRM1 HIVEP3 AMER2 TRMT1L TOR3A RNF41 OR10AD1 TCHHL1 DDX39A C1QTNF4 HTRA4 ZMYM6 SCGB2A1 ACOT4 DYDC1 RASL11B CBX1 TAGLN3 ITGA4 KCTD19 SOHLH1 PPIB SMKR1
HCFC1R1 IFNE CRACDL SLC12A4 CD68 DAO TRIM29 PIAS3 GPR148 NEK6 VSIG4 PEX11A GZMK TSPAN5 PRSS38 GSTA4 GPATCH3 HOXC6 PLP1 HOXC4 CHLSN FAM135A NTMT1 P2RY11 ADAM28
BCL2L14 PPP1R1A ZNF205 CACNA1A MCEMP1 MUSTN1 XAGE2 GRK7 JAZF1 ASIC1 MAGIX LYRM9 CDKN1A CCDC88B BAG5 STRA8 LSP1 TMEM106A ADAM11 MMUT STK38 SLC35A5 PCK1 SLC2A4RG HJV
PSPN TTR S100A13 PHACTR3 NFYA TP53I11 SPNS3 CHRNA10 PRSS12 MROH1 VCAM1 NELL2 B3GAT3 CFAP45 STAT6 CLRN2 COX6A2 ERMARD BICDL2 IGFN1 DDR2 TCEA3 PXN F3 BATF2
TRIM10 RNF170 PEF1 EGR4 NIF3L1 CRHBP ABCC5 LRRK1 PDZD2 LKAAEAR1 GLUL PIN4 ACTR1B UCK2 DTWD2 CA2 HSP90AA1 SYT1 LTBP3 SLC35D2 MELTF GPX7 GLIPR1L1 SAP25 PGCKA1
NEUROG3 MCFD2 PLAAT4 CFAP126 SAFB2 HTR2A GON4L SULT1B1 PLG PDZD11 SLC25A47 SHISA3 ST3GAL1 DNAH7 GSTA3 SLC4A5 BOC HPCAL1 UBE2B DDIT4 CLEC17A TMEM179B SUGP2 CD96 GFPT2
UNC119 SPATA24 GDF9 SIPA1L1 OR14J1 MPP3 TMEM86A KLHL3 CHRNG SLC37A2 ZNF79 CABP4 CAPN5 MAP1LC3B ITPRIP DYNLT1 TMEM263 CNGB3 HEPH TMEM150C ANGPTL1 HTR1B CRYGS TM6SF1 PDZK1
PDE6B UMODL1 MLKL NLRP1 POGLUT1 OR51B4 KCNJ2 GRM3 GOLGA6D GRIN3A SLC36A4 OGFR ZFAND5 MEGF11 PPIF SLX9 HEPHL1 CYP7A1 BRMS1 OR2AP1 TNNI2 SLC25A2

Link: https://depmap.org/portal/cell_line/ACH-000984
